# Broad medial eyebrow

Organism: Homo sapiens
Source: Human Phenotype Ontology gene annotations

Regional increase in the width (height) of the middle portion of the eyebrow.

Genes with this phenotype in their diseases (1):
- DDB1 (damage specific DNA binding protein 1): White-Kernohan syndrome (OMIM:619426, 2/8)

Identifier: HP:0034003
Synonyms: Medial broadening of eyebrows
Parent terms: is a Broad eyebrow
